LINC01143
Homo sapiens, Enrichr library lncHUB lncRNA Co-Expression

Set type: genes whose expression correlates most with the named gene across public RNA-seq samples
Resource: https://amp.pharm.mssm.edu/lnchub/

Genes (100):
- ZNF362 (zinc finger protein 362)
- ZNF2 (zinc finger protein 2)
- FKBPL (FKBP prolyl isomerase like)
- UBL7 (ubiquitin like 7)
- ERI3 (ERI1 exoribonuclease family member 3)
- RFXANK (regulatory factor X associated ankyrin containing protein)
- MEX3A (mex-3 RNA binding family member A)
- THAP8 (THAP domain containing 8)
- CSNK2B (casein kinase 2 beta)
- C19orf44 (chromosome 19 open reading frame 44)
- NR2C2AP (nuclear receptor 2C2 associated protein)
- CCDC142 (coiled-coil domain containing 142)
- RPL39L (ribosomal protein L39 like)
- ZNF695 (zinc finger protein 695)
- TCF7L1 (transcription factor 7 like 1)
- KLHDC3 (kelch domain containing 3)
- KDM4D (lysine demethylase 4D)
- CPSF3 (cleavage and polyadenylation specific factor 3)
- USP21 (ubiquitin specific peptidase 21)
- PRR19 (proline rich 19)
- CATSPERH (catsper channel auxiliary subunit eta)
- LYRM4 (LYR motif containing 4)
- PAFAH1B3 (platelet activating factor acetylhydrolase 1b catalytic subunit 3)
- ZNF670-ZNF695 (ZNF670-ZNF695 readthrough (NMD candidate))
- CTXN1 (cortexin 1)
- ZNF579 (zinc finger protein 579)
- SAMD1 (sterile alpha motif domain containing 1)
- FAM171A2 (family with sequence similarity 171 member A2)
- VAX2 (ventral anterior homeobox 2)
- MFAP2 (microfibril associated protein 2)
- POLR2I (RNA polymerase II subunit I)
- NELFE (negative elongation factor complex member E)
- PRAME (PRAME nuclear receptor transcriptional regulator)
- ROPN1 (rhophilin associated tail protein 1)
- EXOSC4 (exosome component 4)
- TEDC2 (tubulin epsilon and delta complex 2)
- TAF11 (TATA-box binding protein associated factor 11)
- TRIM39-RPP21 (TRIM39-RPP21 readthrough)
- ANKRD16 (ankyrin repeat domain 16)
- ZBTB12 (zinc finger and BTB domain containing 12)
- DNMT3A (DNA methyltransferase 3 alpha)
- CUTA (cutA divalent cation tolerance homolog)
- CCDC167 (coiled-coil domain containing 167)
- GPX7 (glutathione peroxidase 7)
- PTRHD1 (peptidyl-tRNA hydrolase domain containing 1)
- VPS72 (vacuolar protein sorting 72 homolog)
- CLEC4F (C-type lectin domain family 4 member F)
- PCGF1 (polycomb group ring finger 1)
- PUF60 (poly(U) binding splicing factor 60)
- TEAD2 (TEA domain transcription factor 2)
- FZD9 (frizzled class receptor 9)
- C2orf68 (chromosome 2 open reading frame 68)
- PSMB4 (proteasome 20S subunit beta 4)
- SNRPC (small nuclear ribonucleoprotein polypeptide C)
- DGUOK (deoxyguanosine kinase)
- ISYNA1 (inositol-3-phosphate synthase 1)
- ZFPL1 (zinc finger protein like 1)
- PRCC (proline rich mitotic checkpoint control factor)
- ENTREP3 (endosomal transmembrane epsin interactor 3)
- TARBP2 (TARBP2 subunit of RISC loading complex)
- DIPK1B (divergent protein kinase domain 1B)
- TIMCC (TIM double twin CX3C motif chaperone)
- SOX12 (SRY-box transcription factor 12)
- ILF2 (interleukin enhancer binding factor 2)
- UBE2T (ubiquitin conjugating enzyme E2 T)
- SF3B6 (splicing factor 3b subunit 6)
- RNASEH2A (ribonuclease H2 subunit A)
- DBNDD1 (dysbindin domain containing 1)
- ROPN1B (rhophilin associated tail protein 1B)
- TMEM258 (transmembrane protein 258)
- TMEM201 (transmembrane protein 201)
- C1GALT1C1L (C1GALT1 specific chaperone 1 like)
- PRR3 (proline rich 3)
- GTF2H4 (general transcription factor IIH subunit 4)
- SPINDOC (spindlin interactor and repressor of chromatin binding)
- LSM2 (LSM2 homolog, U6 small nuclear RNA and mRNA degradation associated)
- TMEM147 (transmembrane protein 147)
- RPP21 (ribonuclease P subunit p21)
- EHMT2 (euchromatic histone lysine methyltransferase 2)
- ZBTB9 (zinc finger and BTB domain containing 9)
- CKS1B (CDC28 protein kinase regulatory subunit 1B)
- SNRPA (small nuclear ribonucleoprotein polypeptide A)
- H2AC25 (H2A clustered histone 25)
- CEP131 (centrosomal protein 131)
- SCNM1 (sodium channel modifier 1)
- TIMM50 (translocase of inner mitochondrial membrane 50)
- MEA1 (male-enhanced antigen 1)
- FAHD2B (fumarylacetoacetate hydrolase domain containing 2B)
- BANF1 (barrier to autointegration nuclear assembly factor 1)
- BCL7C (BAF chromatin remodeling complex subunit BCL7C)
- SOX10 (SRY-box transcription factor 10)
- BOLA1 (bolA family member 1)
- AGBL5 (AGBL carboxypeptidase 5)
- ZNF777 (zinc finger protein 777)
- FLAD1 (flavin adenine dinucleotide synthetase 1)
- OST4 (oligosaccharyltransferase complex subunit 4, non-catalytic)
- MTX1 (metaxin 1)
- E2F6 (E2F transcription factor 6)
- YIF1B (Yip1 interacting factor homolog B, membrane trafficking protein)
- MEN1 (menin 1)
